Organism: Rattus norvegicus
Source: Rat Genome Database disease ontology annotations
Evidence codes: ISO sequence orthology

Genes annotated directly (1):
- Hmbs (hydroxymethylbilane synthase): ISO from ClinVar PMID:12406973

Disease: Acute Intermittent Porphyria, Nonerythroid Variant
Identifier: DOID:9002558
Parent terms: is a acute intermittent porphyria
